# U2-type spliceosomal complex

Organism: Macaca mulatta
Source: Gene Ontology annotations
Aspect: cellular component
Evidence codes: IBA biological aspect of ancestor; IEA electronic annotation

Any spliceosomal complex that forms during the splicing of a messenger RNA primary transcript to excise an intron that has canonical consensus sequences near the 5' and 3' ends.

Genes annotated directly (2):
- SF3B2 (splicing factor 3b subunit 2): part of, IBA; IEA
- HTATSF1 (HIV-1 Tat specific factor 1): part of, IBA; IEA

Genes annotated directly: part of, IBA (7):
BUD13, CCDC12, CWC22, CWC25, MFAP1, RNF113A, RNF113B

Genes annotated directly: part of, IEA (14):
SF3A3, SNRPB, SNRPA1, SNRPG, SF3B1, SF3B4, SF3A1, SNRPD2, SNRPD1, SF3B6, SF3B3, PHF5A, SNRPB2, SF3A2

Further genes annotated to more specific terms (78):
RBMX2, LUC7L3, ISY1, LSM5, SNW1, FAM32A, WBP4, IK, CASC3, RBM8A, EIF4A3, XAB2, CWC27, SNRNP70, PPIL2, PRPF31, PPWD1, CDC40, MAGOHB, SRRM2, BCAS2, PRPF4, SRRM1, CRNKL1, PPIE,
DHX15, SNRPN, NKAP, DHX16, SNRPD3, RBM22, PPIL1, MAGOH, LSM4, U2AF2, FRG1, CDC5L, SNRPC, EFTUD2, TXNL4A, LUC7L, PLRG1, SART1, PRPF39, SMU1, A0A5F7ZYR7, CACTIN, WDR70, PPIL4, DHX38,
LSM7, CWC15, A0A5F8ABQ2, DDX42, BUD31, LOC719351, TFIP11, PRPF8, YJU2, SYF2, LSM8, PRPF38A, DHX8, AQR, SNU13, SNIP1, SLU7, KIN, SNRNP40, PRPF19, CIRSR, SNRNP200, PRPF40A, GCFC2, PRPF3,
LSM6, PRPF40B, LOC711104

Identifier: GO:0005684
Synonyms: major (U2-type) spliceosomal complex; major spliceosomal complex
Parent terms: is a spliceosomal complex
Child terms with annotated genes: commitment complex (5); U2-type prespliceosome (17); U2-type precatalytic spliceosome (43); U2-type catalytic step 1 spliceosome (61); U2-type catalytic step 2 spliceosome (35); U2-type post-mRNA release spliceosomal complex (3)
